Organism: Rattus norvegicus
Source: Rat Genome Database disease ontology annotations
Evidence codes: ISO sequence orthology

Genes annotated directly (1):
- Ezh2 (enhancer of zeste 2 polycomb repressive complex 2 subunit): ISO from CTD PMID:26424790

Further genes annotated to more specific terms (94):
Fbln1, Tp63, Smarce1, Gjb2, Mybpc1, Gigyf1, Sall1, Pthlh, Klhl7, Rbbp8, Ints1, Smarca4, Ofd1, Dchs1, Smad4, Nog, Met, Rbm8a, Ep300, Hoxa13, Mid1, Arid1b, Crlf1, Lmbr1, Setbp1,
Chd7, Kcnh1, Arid1a, Pth1r, Bhlha9, Tfap2b, Pax3, Ror2, Specc1l, Bicra, Atp6v1c1, Kdm8, Sall4, Kcnn3, Tbx5, Arid2, Tgfb2, Tpm2, Ogt, Hyls1, Myl11, Kif7, Wnt7a, Fgd1, Kynu,
Bcl10, Fance, Mgp, Opa1, Dpf2, Smarcc2, Sox4, Galnt13, Eif4a3, Fgfr1, Flna, Clcf1, Adamtsl2, Nsd1, Fgfr3, Gdf5, Map3k7, Arsl, Piezo2, Smarcd1, Fat4, Tgds, Smarca2, Dlx5, Nod2,
Cdh11, Cdh1, Pde4d, Plin4, L1cam, Atp6v1b2, Sox11, Lmna, Trps1, Ltbp3, Tbc1d24, Hoxd13, Sox9, Prg4, Sh3pxd2b, Cdh3, Fgf16, Smarcb1, Cntnap1

Disease: Congenital Upper Extremity Deformities
Congenital structural abnormalities of the UPPER EXTREMITY.
Identifier: DOID:9004402
Synonyms: congenital upper limb deformities
Parent terms: is a Congenital Limb Deformities
Child terms with annotated genes: Holt-Oram syndrome (3); thrombocytopenia-absent radius syndrome (1); Congenital Hand Deformities (92)
